# Dysentery

Organism: Homo sapiens
Source: Harmonizome dataset DisGeNET Gene-Disease Associations
Set type: disease
Association: gene-disease associations curated from genetic association studies
Measurement: genetic association by data aggregation from genome-wide association and other genetic association studies

An intestinal infectious disease that involves inflammation of the intestines, especially colon, due to chemical irritants, bacteria, protozoa, or parasitic worms, which results in severe diarrhea with passage of mucus and blood. (Human Disease Ontology, DOID_12384)

Genes (7):
- SLC26A3 (solute carrier family 26 member 3)
- LEP (leptin)
- MPO (myeloperoxidase)
- TNF (tumor necrosis factor)
- MME (membrane metalloendopeptidase)
- IL6 (interleukin 6)
- LCT (lactase)

Link: https://www.disgenet.org/browser/0/1/0/C0013369
